Organism: Homo sapiens
Source: MSigDB 2026.2.Hs, GO biological process

Members (11):
KCNJ2, KCNK5, TREM2, SERTM2, KCNK13, KCNK3, KCNK1, NALCN, CLCN2, KCNK9, ATP1A3

Gene set: GOBP_REGULATION_OF_RESTING_MEMBRANE_POTENTIAL
regulation of resting membrane potential
Exact source: GO:0060075
